# immunodeficiency 69

Organism: Danio rerio
Source: Alliance of Genome Resources disease annotations
Evidence codes: IEA electronic annotation

A T cell and NK cell immunodeficiency characterized by increased susceptibility to disseminated mycobacterial infection and failure of T and NK cells to produce gamma-interferon when stimulated in vitro that has material basis in homozygous or compound heterozygous mutation in the IFNG gene on chromosome 12q15.

Associated genes (2):
- ifng1r (interferon gamma related): implicated via orthology, IEA based on IFNG (Hsa)
- ifng1 (interferon gamma 1): implicated via orthology, IEA based on IFNG (Hsa)

Identifier: DOID:0112006
Synonyms: IFNG deficiency, autosomal recessive; IMD69; immunodeficiency 69, mycobacteriosis; immunodeficiency 69, mycobacteriosis, autosomal recessive
Parent terms: is a autosomal recessive disease; is a T cell and NK cell immunodeficiency; is a Nontuberculous Mycobacterium Infections
